PCAL
Caenorhabditis elegans, Alliance of Genome Resources curated wild-type expression

Sensory neuron of postcloacal sensilla in male

Identifier: WBbt:0004408
Parent terms: is a PCA; part of cloacal ganglion; part of postcloacal sensillum left

Genes expressed here (5):
- gar-3 (Muscarinic acetylcholine receptor gar-3): (Nematoda Life Stage, in situ reporter) PMID:17287516
- rig-6 (Contactin rig-6): (Nematoda Life Stage, in situ reporter) PMID:23123963
- cysl-1 (Cysteine synthase 1): (Nematoda Life Stage, in situ reporter) PMID:22405203
- unc-103 (Cyclic nucleotide-binding domain-containing protein;Potassium voltage-gated channel unc-103): (Nematoda Life Stage, in situ reporter) PMID:16399684
- unc-7 (Innexin;Innexin unc-7): (Nematoda Life Stage, in situ reporter) PMID:26156999
